Gene set: Symptomatic Myoclonic Epilepsy
Species: Homo sapiens
Database: Harmonizome dataset DisGeNET Gene-Disease Associations
Link: https://www.disgenet.org/browser/0/1/0/C0338479
Set type: disease
Association: gene-disease associations curated from genetic association studies
Measurement: genetic association by data aggregation from genome-wide association and other genetic association studies

Genes (8):
PMP22, POMC, RAPGEF2, SAMD12, SCN1A, SCN9A, STXBP1, TNRC6A
